Positive Regulation of Monoatomic Ion Transport (GO:0043270)
Homo sapiens, Enrichr library GO Biological Process 2026

Set type: genes annotated to a Gene Ontology biological process
Resource: http://www.geneontology.org/

Genes (43):
ACTN2 ADRA2A AHCYL1 ANK2 ANK3 ANO6 ATP2B1 CACNA1D CACNB2 CAMK2A CCL3 CCL4 CCL5 CCR1 CHRM1 CNKSR3 CRACR2A CREB3 DLG1 DRD1 F2R FFAR1 GPD1L KIF5B LILRA2
LILRA5 MYLK NKX2-5 ORAI1 P2RX4 P2RX7 PKP2 PRSS8 SCN1B SCN2B SCN3B SCN4B SCN5A STIM2 TREM2 TRPC6 WFS1 WNK3
